Organism: Homo sapiens
Source: DisGeNET, all sources
Class: Laboratory Procedure

Score 0.1 to 0.3 (25):
KLK3 FGFR2 MMP7 MSMB OTX1 POU5F1B HNF1B DLEU1 RAI2 PHF19 BCL11A ODAD2 WDR11 ATF7IP TXLNG NAA16 CLPTM1L SLC45A3 JAZF1 ZBTB38 KLKP1 CASC8 LINC01511 PCAT1 PKN2-AS1

Disease: Prostate specific antigen measurement
UMLS: C0201544
